Organism: Homo sapiens
Source: Human Phenotype Ontology gene annotations (part 1 of 2)

Genes with this phenotype in their diseases (395):
- AARS1: Non-specific early-onset epileptic encephalopathy (ORPHA:442835, frequent); Trichothiodystrophy (ORPHA:33364, occasional); Charcot-Marie-Tooth disease axonal type 2N (OMIM:613287, 3/7)
- AARS2: combined oxidative phosphorylation defect type 8 (OMIM:614096, 1/2)
- ABCA1: Tangier disease (OMIM:205400)
- ABHD12: PHARC syndrome (OMIM:612674)
- ACAT1: Beta-ketothiolase deficiency (ORPHA:134, occasional)
- ACD: Hoyeraal-Hreidarsson syndrome (ORPHA:3322, occasional)
- ACO2: infantile cerebellar-retinal degeneration (OMIM:614559, 1/8)
- ACTA1: congenital myopathy 2a, typical, autosomal dominant (OMIM:161800); Rigid spine syndrome (ORPHA:97244, frequent); Typical nemaline myopathy (ORPHA:171436, frequent); 3 more
- ACTL6B: Non-specific early-onset epileptic encephalopathy (ORPHA:442835, frequent)
- AGTPBP1: Pontocerebellar hypoplasia type 1 (ORPHA:2254, very frequent)
- AIFM1: severe X-linked mitochondrial encephalomyopathy (OMIM:300816)
- ALDH5A1: succinic semialdehyde dehydrogenase deficiency (OMIM:271980, 26/62)
- ANXA11: inclusion body myopathy and brain white matter abnormalities (OMIM:619733, 2/10)
- AP3B2: Non-specific early-onset epileptic encephalopathy (ORPHA:442835, frequent); developmental and epileptic encephalopathy, 48 (OMIM:617276, 8/11)
- APTX: ataxia, early-onset, with oculomotor apraxia and hypoalbuminemia (OMIM:208920)
- AR: Kennedy disease (ORPHA:481, very frequent); Kennedy disease (OMIM:313200)
- ARHGEF2: neurodevelopmental disorder with midbrain and hindbrain malformations (OMIM:617523, 2/2)
- ARSA: Metachromatic leukodystrophy, adult form (ORPHA:309271, frequent); Metachromatic leukodystrophy, juvenile form (ORPHA:309263, frequent); metachromatic leukodystrophy, juvenile form (OMIM:250100); 1 more
- ATN1: Dentatorubral pallidoluysian atrophy (ORPHA:101, frequent)
- ATP1A1: Charcot-Marie-tooth disease, axonal, type 2DD (OMIM:618036)
- ATP1A2: Non-specific early-onset epileptic encephalopathy (ORPHA:442835, frequent)
- ATP1A3: Non-specific early-onset epileptic encephalopathy (ORPHA:442835, frequent)
- ATP6AP2: intellectual developmental disorder, X-linked, syndromic, Hedera type (OMIM:300423, 2/2)
- ATP6V1A: Non-specific early-onset epileptic encephalopathy (ORPHA:442835, frequent)
- ATP6V1B2: DOORS syndrome (ORPHA:79500, frequent)
- ATP7A: X-linked distal spinal muscular atrophy type 3 (OMIM:300489)
- ATXN1: Spinocerebellar ataxia type 1 (ORPHA:98755, occasional)
- ATXN10: Spinocerebellar ataxia type 10 (ORPHA:98761, occasional)
- ATXN2: spinocerebellar ataxia type 2 (OMIM:183090); Spinocerebellar ataxia type 2 (ORPHA:98756, frequent)
- B3GALNT2: Walker-Warburg syndrome (ORPHA:899, very frequent)
- B4GALNT1 (beta-1,4-N-acetyl-galactosaminyltransferase 1): hereditary spastic paraplegia 26 (OMIM:609195); Autosomal recessive spastic paraplegia type 26 (ORPHA:101006, very rare)
- B4GAT1: Walker-Warburg syndrome (ORPHA:899, very frequent)
- BAG3: myofibrillar myopathy 6 (OMIM:612954)
- BEAN1: Spinocerebellar ataxia type 31 (ORPHA:217012, frequent)
- BICD2 (BICD cargo adaptor 2): BICD2-related autosomal dominant childhood-onset proximal spinal muscular atrophy (ORPHA:363454, occasional)
- BSND: Bartter disease type 4A (OMIM:602522)
- C19orf12: neurodegeneration with brain iron accumulation 4 (OMIM:614298); hereditary spastic paraplegia 43 (OMIM:615043, 1/2)
- CACNA1A: Non-specific early-onset epileptic encephalopathy (ORPHA:442835, frequent)
- CACNA1B: Non-specific early-onset epileptic encephalopathy (ORPHA:442835, frequent)
- CACNA1S (calcium voltage-gated channel subunit alpha1 S): Thyrotoxic periodic paralysis (ORPHA:79102, frequent)
- CACNA2D1: Non-specific early-onset epileptic encephalopathy (ORPHA:442835, frequent)
- CARS1: Trichothiodystrophy (ORPHA:33364, occasional)
- CCDC47: trichohepatoneurodevelopmental syndrome (OMIM:618268, 2/4)
- CDK19: Non-specific early-onset epileptic encephalopathy (ORPHA:442835, frequent)
- CELF2: Non-specific early-onset epileptic encephalopathy (ORPHA:442835, frequent)
- CFL2: Typical nemaline myopathy (ORPHA:171436, frequent)
- CHCHD10: lower motor neuron syndrome with late-adult onset (OMIM:615048); frontotemporal dementia and/or amyotrophic lateral sclerosis 2 (OMIM:615911); Frontotemporal dementia with motor neuron disease (ORPHA:275872, occasional); 1 more
- CLCNKA: Bartter disease type 4B (OMIM:613090)
- CLCNKB: Bartter disease type 4B (OMIM:613090)
- CLTC: Non-specific early-onset epileptic encephalopathy (ORPHA:442835, frequent)
- CNBP: myotonic dystrophy type 2 (OMIM:602668, 1/1)
- CNKSR2: Non-specific early-onset epileptic encephalopathy (ORPHA:442835, frequent)
- CNTNAP1: congenital hypomyelinating neuropathy 3 (OMIM:618186)
- CNTNAP2: cortical dysplasia-focal epilepsy syndrome (OMIM:610042, 8/16); CNTNAP2-related developmental and epileptic encephalopathy (ORPHA:163681, occasional)
- COA7: spinocerebellar ataxia, autosomal recessive, with axonal neuropathy 3 (OMIM:618387, 1/1)
- COASY: neurodegeneration with brain iron accumulation 6 (OMIM:615643)
- COG7: COG7-CDG (ORPHA:79333, frequent); COG7-congenital disorder of glycosylation (OMIM:608779)
- COL13A1: Synaptic congenital myasthenic syndrome (ORPHA:98915, frequent)
- COL4A1: Walker-Warburg syndrome (ORPHA:899, very frequent)
- COLQ: Synaptic congenital myasthenic syndrome (ORPHA:98915, frequent)
- COX6A1: Charcot-Marie-Tooth disease recessive intermediate D (OMIM:616039)
- COX8A: mitochondrial complex IV deficiency, nuclear type 15 (OMIM:619059, 1/1)
- CPT1A (carnitine palmitoyltransferase 1A): carnitine palmitoyl transferase 1A deficiency (OMIM:255120, 1/1)
- CRPPA: Walker-Warburg syndrome (ORPHA:899, very frequent)
- CRYAB: Alpha-B crystallin-related late-onset myopathy (ORPHA:399058, frequent)
- CYFIP2: Non-specific early-onset epileptic encephalopathy (ORPHA:442835, frequent)
- DAG1: Walker-Warburg syndrome (ORPHA:899, very frequent)
- DALRD3: Non-specific early-onset epileptic encephalopathy (ORPHA:442835, frequent)
- DARS2: Leukoencephalopathy with brain stem and spinal cord involvement-high lactate syndrome (ORPHA:137898, occasional); leukoencephalopathy with brain stem and spinal cord involvement-high lactate syndrome (OMIM:611105)
- DBH: orthostatic hypotension 1 (OMIM:223360, 2/6)
- DBR1: Trichothiodystrophy (ORPHA:33364, occasional)
- DCAF8 (DDB1 and CUL4 associated factor 8): giant axonal neuropathy 2 (OMIM:610100)
- DEPDC5: Non-specific early-onset epileptic encephalopathy (ORPHA:442835, frequent)
- DGUOK: autosomal recessive progressive external ophthalmoplegia with mitochondrial DNA deletions 4 (OMIM:617070, 2/6)
- DHDDS: Non-specific early-onset epileptic encephalopathy (ORPHA:442835, frequent)
- DHH: 46,XY gonadal dysgenesis-motor and sensory neuropathy syndrome (OMIM:607080, 2/2)
- DHTKD1: Charcot-Marie-Tooth disease axonal type 2Q (OMIM:615025, 8/8)
- DHX30: neurodevelopmental disorder with severe motor impairment and absent language (OMIM:617804, 1/12)
- DKC1: Hoyeraal-Hreidarsson syndrome (ORPHA:3322, occasional)
- DMD: Duchenne muscular dystrophy (OMIM:310200); Becker muscular dystrophy (OMIM:300376)
- DNAJC6: Atypical juvenile parkinsonism (ORPHA:391411, frequent)
- DNM1: Non-specific early-onset epileptic encephalopathy (ORPHA:442835, frequent)
- DNM2: Charcot-Marie-Tooth disease dominant intermediate B (OMIM:606482)
- DNMT1: hereditary sensory neuropathy-deafness-dementia syndrome (OMIM:614116)
- DOCK3 (dedicator of cytokinesis 3): neurodevelopmental disorder with impaired intellectual development, hypotonia, and ataxia (OMIM:618292)
- DPAGT1 (dolichyl-phosphate N-acetylglucosaminephosphotransferase 1): DPAGT1-CDG (ORPHA:86309, occasional)
- DUOX2: Familial thyroid dyshormonogenesis (ORPHA:95716, occasional)
- DUOXA2: Familial thyroid dyshormonogenesis (ORPHA:95716, occasional)
- DYNC1H1: cortical dysplasia, complex, with other brain malformations 13 (OMIM:614563, 1/1); Charcot-Marie-Tooth disease axonal type 2O (OMIM:614228, 7/12)
- EEF1A2 (eukaryotic translation elongation factor 1 alpha 2): Non-specific early-onset epileptic encephalopathy (ORPHA:442835, frequent)
- EGR2: Charcot-Marie-Tooth disease type 3 (OMIM:145900)
- ELOVL4: Spinocerebellar ataxia type 34 (ORPHA:1955, very frequent); spinocerebellar ataxia type 34 (OMIM:133190, 7/9)
- ELP1: Familial dysautonomia (ORPHA:1764, very frequent); Riley-Day syndrome (OMIM:223900)
- EMC1 (ER membrane protein complex subunit 1): Global developmental delay-visual anomalies-progressive cerebellar atrophy-truncal hypotonia syndrome (ORPHA:480898, frequent); cerebellar atrophy, visual impairment, and psychomotor retardation; (OMIM:616875, 5/6)
- ERCC2: Trichothiodystrophy (ORPHA:33364, occasional); xeroderma pigmentosum group D (OMIM:278730)
- ERCC3: Trichothiodystrophy (ORPHA:33364, occasional)
- ERCC6 (ERCC excision repair 6, chromatin remodeling factor): De Sanctis-Cacchione syndrome (OMIM:278800, 2/2)
- EXOSC1: pontocerebellar hypoplasia, type 1F (OMIM:619304, 1/1)
- EXOSC3: Pontocerebellar hypoplasia type 1 (ORPHA:2254, very frequent)
- EXOSC8: Pontocerebellar hypoplasia type 1 (ORPHA:2254, very frequent)
- EXOSC9: pontocerebellar hypoplasia, type 1D (OMIM:618065); Pontocerebellar hypoplasia type 1 (ORPHA:2254, very frequent)
- EXTL3: Skeletal dysplasia-T-cell immunodeficiency-developmental delay syndrome (ORPHA:508533, frequent)
- FBN1: Neonatal Marfan syndrome (ORPHA:284979, frequent)
- FBXO28: Non-specific early-onset epileptic encephalopathy (ORPHA:442835, frequent); developmental and epileptic encephalopathy 100 (OMIM:619777, 1/9)
- FDX2: mitochondrial myopathy, episodic, with optic atrophy and reversible leukoencephalopathy (OMIM:251900)
- FGD4: Charcot-Marie-Tooth disease type 4H (OMIM:609311)
- FGF12: Non-specific early-onset epileptic encephalopathy (ORPHA:442835, frequent)
- FHL1: reducing body myopathy 1B (OMIM:300718); myopathy, reducing body, X-linked, early-onset, severe (OMIM:300717); X-Linked Scapuloperoneal Muscular Dystrophy (OMIM:300695, 8/10)
- FIG4: Charcot-Marie-Tooth disease type 4J (OMIM:611228)
- FKRP: Walker-Warburg syndrome (ORPHA:899, very frequent); muscular dystrophy-dystroglycanopathy (congenital with brain and eye anomalies), type A5 (OMIM:613153)
- FKTN: Walker-Warburg syndrome (ORPHA:899, very frequent); autosomal recessive limb-girdle muscular dystrophy type 2M (OMIM:611588)
- FLI1: Peripheral primitive neuroectodermal tumor (ORPHA:370348, occasional)
- FLNC: distal myopathy with posterior leg and anterior hand involvement (OMIM:614065)
- FMR1: fragile X-associated tremor/ataxia syndrome (OMIM:300623); Fragile X-associated tremor/ataxia syndrome (ORPHA:93256, frequent)
- FOXG1: Non-specific early-onset epileptic encephalopathy (ORPHA:442835, frequent)
- FUS (FUS DNA/RNA binding protein): amyotrophic lateral sclerosis type 6 (OMIM:608030); Frontotemporal dementia with motor neuron disease (ORPHA:275872, occasional)
- FZR1: Non-specific early-onset epileptic encephalopathy (ORPHA:442835, frequent); developmental and epileptic encephalopathy 109 (OMIM:620145, 1/3)
- GAA: glycogen storage disease II (OMIM:232300, 1/1)
- GABBR2: Non-specific early-onset epileptic encephalopathy (ORPHA:442835, frequent)
- GABRA2: Non-specific early-onset epileptic encephalopathy (ORPHA:442835, frequent)
- GABRA3: Thyrotoxic periodic paralysis (ORPHA:79102, frequent)
- GABRA5: Non-specific early-onset epileptic encephalopathy (ORPHA:442835, frequent)
- GABRB2 (gamma-aminobutyric acid type A receptor subunit beta2): Non-specific early-onset epileptic encephalopathy (ORPHA:442835, frequent)
- GABRG2: Non-specific early-onset epileptic encephalopathy (ORPHA:442835, frequent)
- GALC: Infantile Krabbe disease (ORPHA:206436, occasional)
- GARS1: Charcot-Marie-Tooth disease type 2D (OMIM:601472)
- GBA1 (glucosylceramidase beta 1): Gaucher disease-ophthalmoplegia-cardiovascular calcification syndrome (ORPHA:2072, occasional)
- GBE1: glycogen storage disease due to glycogen branching enzyme deficiency (OMIM:232500, 1/2)
- GBF1: Charcot-Marie-Tooth Disease, axonal, type 2GG (OMIM:606483, 1/6)
- GDAP1: Charcot-Marie-Tooth disease type 4A (OMIM:214400); Charcot-Marie-Tooth disease recessive intermediate A (OMIM:608340, 6/6)
- GEMIN4 (gem nuclear organelle associated protein 4): neurodevelopmental disorder with microcephaly, cataracts, and renal abnormalities (OMIM:617913, 1/3)
- GJB1: Charcot-Marie-Tooth disease X-linked dominant 1 (OMIM:302800)
- GLDC: glycine encephalopathy 1 (OMIM:605899)
- GNAS: Pseudohypoparathyroidism type 1A (ORPHA:79443, occasional); Pseudohypoparathyroidism type 1C (ORPHA:79444, occasional); Pseudohypoparathyroidism type 1B (ORPHA:94089, occasional)
- GNB4: Charcot-Marie-Tooth disease dominant intermediate F (OMIM:615185)
- GNPTAB: mucolipidosis type II (OMIM:252500, 1/7)
- GRIA3: X-linked intellectual disability due to GRIA3 mutations (ORPHA:364028, occasional); syndromic X-linked intellectual disability 94 (OMIM:300699, 2/8)
- GRIN2A: Early-onset epileptic encephalopathy and intellectual disability due to GRIN2A mutation (ORPHA:289266, occasional)
- GRIN2D (glutamate ionotropic receptor NMDA type subunit 2D): Non-specific early-onset epileptic encephalopathy (ORPHA:442835, frequent)
- GTF2E2: Trichothiodystrophy (ORPHA:33364, occasional)
- GTF2H5: Trichothiodystrophy (ORPHA:33364, occasional)
- GTPBP2: Jaberi-Elahi syndrome (OMIM:617988, 3/3)
- HCN1: Non-specific early-onset epileptic encephalopathy (ORPHA:442835, frequent)
- HDAC4: 2q37 microdeletion syndrome (OMIM:600430)
- HESX1: Hypothyroidism due to deficient transcription factors involved in pituitary development or function (ORPHA:226307, frequent)
- HK1: Charcot-Marie-Tooth disease type 4G (OMIM:605285)
- HMBS: ENCEPHALOPATHY, PORPHYRIA-RELATED (OMIM:620704, 1/3)
- HMGCL: 3-hydroxy-3-methylglutaric aciduria (ORPHA:20, occasional); 3-hydroxy-3-methylglutaric aciduria (OMIM:246450, 2/34)
- HMGCR: muscular dystrophy, limb-girdle, autosomal recessive 28 (OMIM:620375, 3/3)
- HNRNPDL: autosomal dominant limb-girdle muscular dystrophy type 1G (OMIM:609115)
- HSD17B4: Perrault syndrome 1 (OMIM:233400, occasional)
- HSPB8: Charcot-Marie-Tooth disease axonal type 2L (OMIM:608673)
- HSPG2: Schwartz-Jampel syndrome type 1 (OMIM:255800); Schwartz-Jampel syndrome (ORPHA:800, frequent)
- IARS2 (isoleucyl-tRNA synthetase 2, mitochondrial): cataract-growth hormone deficiency-sensory neuropathy-sensorineural hearing loss-skeletal dysplasia syndrome (OMIM:616007)
- IGHMBP2: autosomal recessive distal spinal muscular atrophy 1 (OMIM:604320); Charcot-Marie-Tooth disease axonal type 2S (OMIM:616155)
- INF2: Charcot-Marie-Tooth disease dominant intermediate E (OMIM:614455)
- IYD: Familial thyroid dyshormonogenesis (ORPHA:95716, occasional)
- KARS1 (lysyl-tRNA synthetase 1): Charcot-Marie-Tooth disease recessive intermediate B (OMIM:613641)
- KBTBD13: Childhood-onset nemaline myopathy (ORPHA:171439, frequent)
- KCNA2: Non-specific early-onset epileptic encephalopathy (ORPHA:442835, frequent)
- KCNB1: Non-specific early-onset epileptic encephalopathy (ORPHA:442835, frequent)
- KCNC2: Non-specific early-onset epileptic encephalopathy (ORPHA:442835, frequent)
- KCND3: Spinocerebellar ataxia type 19/22 (ORPHA:98772, frequent); spinocerebellar ataxia type 19/22 (OMIM:607346, 6/12)
- KCNH5: Non-specific early-onset epileptic encephalopathy (ORPHA:442835, frequent)
- KCNJ18: Thyrotoxic periodic paralysis (ORPHA:79102, frequent); thyrotoxic periodic paralysis, susceptibility to, 2 (OMIM:613239, 3/7)
- KDM6B: neurodevelopmental disorder with coarse facies and mild distal skeletal abnormalities (OMIM:618505, 2/2)
- KIAA0586: short-rib thoracic dysplasia 14 with polydactyly (OMIM:616546)
- KIF1A: neuropathy, hereditary sensory and autonomic, type 2A (OMIM:201300); neuropathy, hereditary sensory, type 2C (OMIM:614213)
- KIF1B: Charcot-Marie-Tooth disease type 2A1 (OMIM:118210)
- KLHL41: Typical nemaline myopathy (ORPHA:171436, frequent); Intermediate nemaline myopathy (ORPHA:171433, frequent); Childhood-onset nemaline myopathy (ORPHA:171439, frequent)
- KY: myofibrillar myopathy 7 (OMIM:617114, 1/1)
- LAMB2: Pierson syndrome (OMIM:609049, 1/4); Pierson syndrome (ORPHA:2670, occasional); Synaptic congenital myasthenic syndrome (ORPHA:98915, frequent)
- LARGE1: Walker-Warburg syndrome (ORPHA:899, very frequent)
- LGI3: intellectual developmental disorder with muscle tone abnormalities and distal skeletal defects (OMIM:620007, 10/16)
- LHX3: Hypothyroidism due to deficient transcription factors involved in pituitary development or function (ORPHA:226307, frequent)
- LHX4: Hypothyroidism due to deficient transcription factors involved in pituitary development or function (ORPHA:226307, frequent)
- LITAF: Charcot-Marie-Tooth disease type 1C (OMIM:601098)
- LMNA: Charcot-Marie-Tooth disease type 2B1 (OMIM:605588)
- LMOD3: Typical nemaline myopathy (ORPHA:171436, frequent)
- LPIN1: myoglobinuria, acute recurrent, autosomal recessive (OMIM:268200, 8/8)
- LRP4: congenital myasthenic syndrome 17 (OMIM:616304, 1/1)
- LRRC7: autosomal dominant intellectual developmental disorder 77 (OMIM:621415, 1/1)
- LRRK1: osteosclerotic metaphyseal dysplasia (OMIM:615198, 1/1)
- LRSAM1: Charcot-Marie-Tooth disease axonal type 2P (OMIM:614436)
- LYST: Chediak-Higashi syndrome (OMIM:214500)
- MAG: Autosomal recessive spastic paraplegia type 75 (ORPHA:459056, frequent)
- MCM3AP: peripheral neuropathy, autosomal recessive, with or without impaired intellectual development (OMIM:618124, 1/4)
- MDGA2 (MAM domain containing glycosylphosphatidylinositol anchor 2): Non-specific early-onset epileptic encephalopathy (ORPHA:442835, frequent)
- MDH2: developmental and epileptic encephalopathy, 51 (OMIM:617339, 1/3)
- MED25: Charcot-Marie-Tooth disease type 2B2 (OMIM:605589)
- MEGF10: MEGF10-related myopathy (OMIM:614399)
- MFN2 (mitofusin 2): neuropathy, hereditary motor and sensory, type 6A (OMIM:601152, 10/10); Charcot-Marie-Tooth disease type 2A2 (OMIM:609260); Charcot-Marie-Tooth disease, axonal, autosomal recessive, type 2a2b; (OMIM:617087)
- MGME1: mitochondrial DNA depletion syndrome 11 (OMIM:615084, 2/6); Progressive external ophthalmoplegia-myopathy-emaciation syndrome (ORPHA:352447, frequent)
- MME (membrane metalloendopeptidase): Spinocerebellar ataxia type 43 (ORPHA:497764, frequent); spinocerebellar ataxia 43 (OMIM:617018, 2/7); Charcot-Marie-Tooth disease axonal type 2T (OMIM:617017, 10/10)
- MORC2: Charcot-Marie-Tooth disease axonal type 2Z (OMIM:616688, 2/4); developmental delay, impaired growth, dysmorphic facies, and axonal neuropathy (OMIM:619090, 6/25)
- MPLKIP: Trichothiodystrophy (ORPHA:33364, occasional)
- MPV17 (mitochondrial inner membrane protein MPV17): Charcot-Marie-Tooth disease, axonal, type 2EE (OMIM:618400); mitochondrial DNA depletion syndrome 6 (hepatocerebral type) (OMIM:256810, 4/9)
- MPZ: neuropathy, congenital hypomyelinating, 2 (OMIM:618184, 1/1); Charcot-Marie-Tooth disease (OMIM:180800); Charcot-Marie-Tooth disease type 1B (OMIM:118200); 4 more
- MRE11: ataxia-telangiectasia-like disorder 1 (OMIM:604391)
- MSTO1: mitochondrial myopathy-cerebellar ataxia-pigmentary retinopathy syndrome (OMIM:617675); Mitochondrial myopathy-cerebellar ataxia-pigmentary retinopathy syndrome (ORPHA:502423, frequent)
- MT-ATP6: Mitochondrial DNA-associated Leigh syndrome (ORPHA:255210, occasional)
- MT-ND1 (mitochondrially encoded NADH dehydrogenase 1): Mitochondrial DNA-associated Leigh syndrome (ORPHA:255210, occasional)
- MT-ND2: Mitochondrial DNA-associated Leigh syndrome (ORPHA:255210, occasional)
- MT-ND3: Mitochondrial DNA-associated Leigh syndrome (ORPHA:255210, occasional)
- MT-ND4: Mitochondrial DNA-associated Leigh syndrome (ORPHA:255210, occasional)
- MT-ND5: Mitochondrial DNA-associated Leigh syndrome (ORPHA:255210, occasional)
- MT-ND6: Mitochondrial DNA-associated Leigh syndrome (ORPHA:255210, occasional)
- MT-TE: Mitochondrial myopathy with reversible cytochrome C oxidase deficiency (ORPHA:254864, frequent)
- MT-TK: Mitochondrial DNA-associated Leigh syndrome (ORPHA:255210, occasional)
- MT-TL1 (mitochondrially encoded tRNA leucine 1 (UUA/G)): Mitochondrial DNA-associated Leigh syndrome (ORPHA:255210, occasional)
- MT-TV: Mitochondrial DNA-associated Leigh syndrome (ORPHA:255210, occasional)
- MT-TW: Mitochondrial DNA-associated Leigh syndrome (ORPHA:255210, occasional)
- MTPAP (mitochondrial poly(A) polymerase): Autosomal recessive spastic ataxia-optic atrophy-dysarthria syndrome (ORPHA:254343, occasional)

Phenotype: Hyporeflexia
Reduction of neurologic reflexes such as the knee-jerk reaction.
Identifier: HP:0001265
Synonyms: Decreased reflex response; Decreased reflexes
Parent terms: is a Diminished deep tendon reflex
Child terms with annotated genes: Hyporeflexia of lower limbs (46); Hyporeflexia of upper limbs (15)
